# Renal carcinoma

Organism: Homo sapiens
Source: DisGeNET, curated associations
Class: Neoplastic Process

Associated genes (5):
- FLCN (folliculin): score 0.60; CGI, GENOMICS_ENGLAND; 1 papers
- FH (fumarate hydratase): score 0.40; CGI; 0 papers
- VHL (von Hippel-Lindau tumor suppressor): score 0.40; CGI; 0 papers
- BAP1 (BRCA1 associated deubiquitinase 1): score 0.35; CGI; 0 papers
- NF2 (NF2, moesin-ezrin-radixin like (MERLIN) tumor suppressor): score 0.31; CGI; 0 papers

UMLS: C1378703
